GO term: stem cell population maintenance
Species: Rattus norvegicus
Database: Gene Ontology annotations
Description: The process by which an organism or tissue maintains a population of stem cells of a single type. This can be achieved by a number of mechanisms: stem cell asymmetric division maintains stem cell numbers; stem cell symmetric division increases them; maintenance of a stem cell niche maintains the conditions for commitment to the stem cell fate for some types of stem cell; stem cells may arise de novo from other cell types.
Identifier: GO:0019827
Parent terms: is a multicellular organismal process; is a maintenance of cell number
Child terms with annotated genes: germ-line stem cell population maintenance (8); somatic stem cell population maintenance (50); neuronal stem cell population maintenance (28)
Aspect: biological process
Evidence codes: IBA biological aspect of ancestor; IEA electronic annotation; IEP expression pattern; IMP mutant phenotype; ISO sequence orthology; ISS sequence or structural similarity

Genes annotated directly (8):
- Bsx (brain specific homeobox): involved in, IBA
- Esrrb (estrogen-related receptor beta): acts upstream of or within, ISO | involved in, ISS; ISO
- Fgfr1 (Fibroblast growth factor receptor 1): involved in, IMP PMID:19505325
- Klf4 (KLF transcription factor 4): acts upstream of or within, ISO | involved in, IEA; ISO
- Lif (LIF, interleukin 6 family cytokine): acts upstream of or within, ISO | involved in, ISO
- Nanog (Nanog homeobox): acts upstream of or within, ISO | involved in, IEP PMID:20352099; IBA; ISO
- Pou5f1 (POU class 5 homeobox 1): acts upstream of or within, ISO | involved in, ISO
- Sox2 (SRY-box transcription factor 2): acts upstream of or within, ISO | involved in, ISO

Genes annotated directly: acts upstream of or within, ISO (46):
Apc Arid1a Bmpr1a Ddx6 Dicer1 Dppa2 Eif4e Eif4enif1 Eomes Fgf4 Hesx1 Kdm4c Lsm1 Med10 Med12 Med14 Med15 Med17 Med21 Med24 Med27 Med28 Med30 Med6 Med7
Nfib Nfix Nipbl Nkap Nodal Pelo Prdm14 Prdm16 Rif1 Sall4 Setd1a Smarca4 Smc1a Smc3 Smc5 Stag2 Stat3 Tbx3 Tcl1a Tfap2c Trim8

Genes annotated directly: involved in, IEA; ISO (12):
Ascl2, Ctr9, Dis3l2, Fzd7, Gnl3, Mettl14, Mtf2, Paf1, Phf19, Rtf1, Tcf15, Tut4

Genes annotated directly: involved in, ISO (7):
Tpt1l3, Zic3, Tpt1l2, Lin28a, Tet1, Tpt1, Mettl3

Genes annotated directly: involved in, ISS; ISO (4):
- Cdc73 (cell division cycle 73)
- Leo1 (LEO1 component of Paf1/RNA polymerase II complex)
- Padi4 (peptidyl arginine deiminase 4)
- Setd6 (SET domain containing 6, protein lysine methyltransferase)

Further genes annotated to more specific terms (71):
- Prox1 (prospero homeobox 1)
- Ldb1 (LIM domain binding 1)
- Fancc (FA complementation group C)
- Cdkn2a (cyclin-dependent kinase inhibitor 2A)
- Cul4a (cullin 4A)
- Sox4 (SRY-box transcription factor 4)
- Igf2bp1 (insulin-like growth factor 2 mRNA binding protein 1)
- Aspm (assembly factor for spindle microtubules)
- Sox9 (SRY-box transcription factor 9)
- Pcm1 (pericentriolar material 1)
- Mapk8 (mitogen-activated protein kinase 8)
- Bcl9 (BCL9, transcription coactivator)
- Wnt7a (Wnt family member 7A)
- Elf5 (E74 like ETS transcription factor 5)
- Six2 (SIX homeobox 2)
- Sall1 (spalt-like transcription factor 1)
- Fancd2 (FA complementation group D2)
- Ss18 (SS18 subunit of BAF chromatin remodeling complex)
- Bcl9l (BCL9 like)
- Foxo1 (forkhead box O1)
- Lrp5 (LDL receptor related protein 5)
- Fgfr3 (fibroblast growth factor receptor 3)
- Tcf7l1 (transcription factor 7 like 1)
- Yme1l1 (YME1-like 1 ATPase)
- Notch1 (notch receptor 1)
- Mmp24 (matrix metallopeptidase 24)
- Klf10 (KLF transcription factor 10)
- Cdx2 (caudal type homeo box 2)
- Tbx1 (T-box transcription factor 1)
- Wdr47 (WD repeat domain 47)
- Jag1 (jagged canonical Notch ligand 1)
- Srrt (serrate, RNA effector molecule)
- Braf (B-Raf proto-oncogene, serine/threonine kinase)
- Spi1 (Spi-1 proto-oncogene)
- Nog (noggin)
- Jmjd1c (jumonji domain containing 1C)
- Foxo3 (forkhead box O3)
- Hes1 (hes family bHLH transcription factor 1)
- Cdh2 (cadherin 2)
- Hook3 (hook microtubule-tethering protein 3)
- Sct (secretin)
- Zhx2 (zinc fingers and homeoboxes 2)
- Rest (RE1-silencing transcription factor)
- Hmga2 (high mobility group AT-hook 2)
- Lig4 (DNA ligase 4)
- Wnt9b (Wnt family member 9B)
- Gata2 (GATA binding protein 2)
- Kat6a (lysine acetyltransferase 6A)
- Tcf7l2 (transcription factor 7 like 2)
- Piwil2 (piwi-like RNA-mediated gene silencing 2)
- Prrx1 (paired related homeobox 1)
- Ski (Ski proto-oncogene)
- Vangl2 (VANGL planar cell polarity protein 2)
- Potec (POTE ankyrin domain family, member C)
- Zfp36l2 (zinc finger protein 36, C3H type-like 2)
- Kit (KIT proto-oncogene receptor tyrosine kinase)
- Hes5 (hes family bHLH transcription factor 5)
- Dll1 (delta like canonical Notch ligand 1)
- Nanos2 (nanos C2HC-type zinc finger 2)
- Yap1 (Yes1 associated transcriptional regulator)
- Sfrp1 (secreted frizzled-related protein 1)
- Rbpj (recombination signal binding protein for immunoglobulin kappa J region)
- Nr2e1 (nuclear receptor subfamily 2, group E, member 1)
- Fgf10 (fibroblast growth factor 10)
- Crebbp (CREB binding lysine acetyltransferase)
- Nr5a2 (nuclear receptor subfamily 5, group A, member 2)
- Mcph1 (microcephalin 1)
- Pofut3 (protein O-fucosyltransferase 3)
- Ldb2 (LIM domain binding 2)
- Vps72 (vacuolar protein sorting 72 homolog)
- Raf1 (Raf-1 proto-oncogene, serine/threonine kinase)
